GO term: viral release from host cell
Species: Gallus gallus
Database: Gene Ontology annotations
Description: The dissemination of mature viral particles from a host cell, e.g. by cell lysis or the budding of virus particles from the cell membrane.
Identifier: GO:0019076
Synonyms: release of virus from host; viral exit; viral release; viral shedding; virus exit from host cell
Parent terms: is a viral process; is a exit from host cell; part of viral life cycle
Child terms with annotated genes: non-lytic viral release (9)
Aspect: biological process
Evidence codes: IEA electronic annotation

Genes annotated directly: involved in, IEA (8):
- VPS4A (vacuolar protein sorting 4 homolog A)
- RAB7A (RAB7A, member RAS oncogene family)
- CHMP3 (charged multivesicular body protein 3)
- CHMP2A (charged multivesicular body protein 2A)
- CAV2 (caveolin 2)
- CHMP2B (charged multivesicular body protein 2B)
- VPS37B (VPS37B subunit of ESCRT-I)
- DDB1 (damage specific DNA binding protein 1)

Further genes annotated to more specific terms (5):
- CHMP1B (charged multivesicular body protein 1B)
- CHMP4C (charged multivesicular body protein 4C)
- CHMP5 (charged multivesicular body protein 5)
- CHMP7 (charged multivesicular body protein 7)
- VPS4B (vacuolar protein sorting 4 homolog B)
